# WAY-382562

Organism: Homo sapiens
Source: Probes & Drugs

Targets (6):
- ALDH1A1 (aldehyde dehydrogenase 1 family member A1): biochemical pActivity 4.65
- GAA (alpha glucosidase): biochemical pActivity 4.45
- GLA (galactosidase alpha): biochemical pActivity 4.45
- HPGD (15-hydroxyprostaglandin dehydrogenase): biochemical pActivity 4.6
- KDM4E (lysine demethylase 4E): biochemical pActivity 4.55
- MAPT (microtubule associated protein tau): biochemical pActivity 4.4
